Organism: Mus musculus
Source: Enrichr library Allen Brain Atlas
Set type: genes expressed above or below the brain average in a brain structure
Resource: http://www.brain-map.org/

Up-regulated or higher (301):
Tra2b, Brd1, Cpsf4, Tmem215, Dock6, Oscp1, Tsr2, OR1I1, Hap1, C11ORF94, Dync2h1, Ndn, Postn, Pfdn5, Grik1, Zdbf2, P3h3, Usp11, Il36a, Syt6, Pcbp4, Rab27b, Usp29, MGC50722, Pdia6,
Ngb, Wdr6, Sytl4, Calcr, Zfhx3, Gjd4, Crh, Il1b, Cdkn2c, Adcy6, Pdzrn4, Nenf, Cartpt, Nipal3, Eef1d, Zfp667, Ucn3, C12ORF10, Tbc1d10c, Ate1, Ddx55, Hoxa10, Epm2aip1, Nnat, Cpne2,
C20ORF194, Galr1, Rev3l, Dock10, Gabrq, Rtl3, Spint2, Tmed1, Cntnap2, Ascl1, Peg10, Magel2, S100pbp, Tex22, Hoxb8, Pla2g3, Fmo5, Pcdhgc3, Pgrmc1, Spata19, Trh, Txndc5, Tm4sf20, Pcyox1, Gpx6,
Gpx3, Grb10, Mest, Rpl13, Moxd1, Xrra1, Ube2u, Ddx39a, Ddx39b, Grid1, Parp8, Morn1, Rcn1, Unc5d, Cdh4, Il1rl2, Hspe1, Erp29, Pnoc, Syce3, ZNF483, Sorcs1, ZNF780A, Podxl2, Sema3c,
Esr1, LOC102288414, Oit3, Tro, Aldoc, Sh3bgrl, Baiap3, Fbxl18, Colec11, Cyp17a1, Dcp1b, Tial1, Arl6, Cib2, Sla2, Klhl21, Pcdh11x, Timp2, Spcs2, Pds5b, Or51a7, Cdc27, Itih3, S1pr3, Copg2,
Greb1, Cbx5, Ankrd1, Cd36, Gpr101, Atxn7l3b, Sdc2, Adamts18, Rtl5, Slc40a1, Otof, Ecel1, Rpl10, Pex7, Pak3, Fbxo10, Lhx6, Hsbp1, Ppp1r3a, Rpf2, Donson, Gtf2h2, Snx31, Gabrg1, Oprk1,
Rgs17, Trim66, Rps21, Zcchc12, Nasp, Tfap2e, Fads2, Pcdh18, Lrrc25, Klhdc10, Fam53a, Gpx1, Trim55, Cybb, Reg4, LOC728392, Ppm1m, Cep152, Atxn1, Coq8b, Pyy, Xpr1, Mettl1, Ceacam20, Chd1l,
Rpl14, Gpr17, Golga4, Magohb, Esr2, Zscan20, Tfcp2, Rbm34, Cirbp, Pgr, Shc2, Dbr1, Gdpd2, Cnot10, Sec61a2, Nlrc5, Nsfl1c, C19ORF52, Rfesd, Tyrp1, Adgrg1, Rhbdd2, Cop1, Tlr9, Lrrc15,
Rfc5, Ring1, Xpc, Tmem179, Tmem86a, Ptch1, Tlr8, Npy2r, Nrsn2, Fxyd6, Tmprss3, Gad2, Tac2, Ar, N4bp1, Clk1, C22ORF23, Nt5c1b, Apln, Slc12a1, ZNF25, Tsn, Gfra1, Gal, Trex1,
Myo1a, Golga5, Fhl1, Zbtb7b, Txndc2, Pdgfra, Oxt, Asb4, Blcap, Rxfp3, Eno4, Itgb3, Vat1, Slc17a8, Tmem59l, Col6a2, Gap43, Tmem229a, Dicer1, Rps12, Maged1, Col2a1, Ly6h, Vps28, Mttp,
Gpc3, Nts, A1bg, Rwdd2a, Dync2li1, Tmem35a, Dlk1, Isyna1, Mesd, Usp43, Nrp2, Mpl, Arvcf, Rps6ka2, Camk2d, Cadps2, Cdk5rap3, Stx11, Rpl3l, Faim2, Avp, Slc32a1, Efna5, Prlr, Apobec4,
Rps27a, Cwh43, N4bp2l1, Pcdh17, Scn5a, Fbxo17, Lmod3, C5ORF42, Cdk5rap1, Aamp, Ptbp1, Wnt16, Wsb1, Mcfd2, Kazn, Pea15a, Thsd1, Gnai2, KIAA1024L, Frmpd2, Gpr22, Or4k5, Pcdh8, Eef1b2, Psme1,
Vamp2

Down-regulated or lower (300):
Cldn22, Scgb3a1, Agtpbp1, Csnk1g3, Bpifc, Ptx4, Padi1, C1ra, Zfp354a, Kif13b, Fzd9, Fam78a, Mlxipl, Ubxn8, Lrrc14b, Chchd1, C16ORF59, Wdr44, Alg1, Mageb5, Pde6c, Klf6, Parp10, Dhps, Rab11a,
Arl11, Sdr9c7, Ccdc126, Tmem184c, C19ORF40, Kazald1, Grap2, Tsen2, B3galt4, Fam178b, Vegfd, Ocstamp, Manba, Pop5, Rhoh, Tmem139, Ssu72, Nol10, ZNF559-ZNF177, Mad2l1bp, C17ORF67, Sh2d1a, Gnmt, Socs4, Mbd4,
Aff1, Cyb5rl, Notch2, Sh3tc1, Pirb, Morn5, Sclt1, Dab2ip, Cd164l2, Dsn1, Tmem208, Mob3a, Hoxd12, Bcdin3d, Rhobtb1, Nfic, Asf1a, Arhgap15, C8b, Idi1, Gramd2a, Scel, Rp1, Thap1, Fsip1,
Tmem221, HIST2H3A, Pigb, Dolk, Sla, Cep43, Slc43a1, Atp7b, Faim, Pou1f1, Mreg, Il5ra, Slu7, REG1B, Larp6, Tada2a, C17ORF64, Klf11, Dnajc1, P4ha3, Osgepl1, LOC101928761, Pin1, Pear1, CYP2C8,
Scfd1, Cib3, Rab32, Gml, Cwf19l2, Cenpw, Pacrg, Thg1l, Dock3, Coq6, Pla2g2d, Napsa, Asgr1, Tcf23, Fgf5, Eno1, Pggt1b, Gpr84, Gprc6a, Mycbp, Mcts1, Ubac1, Arap1, Stk3, KIAA1522,
Fdxr, Zfp69, C4ORF50, Supt7l, Glrx3, Slc25a46, Tmprss4, Psd4, Gtpbp3, Fbxw8, Gna13, H2bc7, REG1A, Ripor3, Hspbap1, Stk31, Slc25a37, Tespa1, Sirt6, Ip6k3, Ptcd3, Exoc4, Abcd2, Pcdhb16, Oxnad1,
Srsf11, Sh2d4a, Coq9, Slco4a1, Serpind1, Utp14a, Ythdf1, Atp10b, Stk39, Adam2, F11, Nkap, Acacb, Zranb3, Nlrp12, Csrp3, Or8d4, Phlda2, Ccdc13, Ipp, Cdon, Krt25, CMTM2, Nup133, S100a9,
Lrguk, ZNF627, Sgsh, Wdr25, Cdk5rap2, Tarm1, Tph1, Rtn4rl2, Vps18, Prrg4, Cox10, Rgs6, Pparg, Zc3h8, Ropn1l, KIAA0825, Tmem126b, Ube2f, Papln, Pfn3, Telo2, Med22, Nox1, Nrn1l, Kcnu1,
Ciita, Notum, Haus3, Tmigd1, Fbln7, Pla1a, Actl6a, Hsd17b14, Zcrb1, Fpr2, Chrna5, Iqub, Acsm4, Irag2, Lpar3, Clec12b, Crygb, Pan2, Eml4, Nfkbib, Tmem87a, Dapl1, Ubqln3, Hsh2d, Rnf144b,
Kif1c, Phpt1, Siah3, Prss38, Nup54, Tigd5, Gtf2h4, Glrx2, Anks1, Hapln2, Rwdd4a, Pklr, Abhd6, Ttc23l, Slc29a2, Matcap1, C16ORF93, Zbbx, Ninl, Pcdhgb1, Gxylt2, Ptgis, Crisp1, Dnase1, Fbxo48,
Fsd1l, Adam18, Asb12, Abhd16b, Nop10, Sult6b1, Mepe, Mcm9, Rab2b, Ccdc89, Scx, Cntf, Frmpd1, Rpa2, Polr1b, Stx18, Krt36, Cd69, Tmem60, Or4d6, Kcnn1, Duox1, Slc22a16, Slc34a3, Or10j5, Mbd1,
Med20, Prdx4, Tubd1, Slc6a8, Npm3, Taf1b, Otc, Fbxl15, Nuak2, Spa17, Zscan30, Cyp39a1, Lrriq3, Evx2, Tnfaip8, Nr2e3, Ndufb6, C2ORF76, Cnpy1, Npas3, Tdrd9, Trim38, Helq, Insr

Gene set: Bed nuclei of the stria terminalis, anterior division, dorsomedial nucleus
